# mitochondrial inner membrane peptidase complex

Organism: Caenorhabditis elegans
Source: Gene Ontology annotations
Aspect: cellular component
Evidence codes: IBA biological aspect of ancestor; IEA electronic annotation

Protease complex of the mitochondrial inner membrane, consisting of at least two subunits, involved in processing of both nuclear- and mitochondrially-encoded proteins targeted to the intermembrane space.

Genes annotated directly (2):
- immp-1 (Peptidase S26 domain-containing protein): part of, IBA
- immp-2 (Mitochondrial inner membrane protease subunit 2;Peptidase S26 domain-containing protein): part of, IEA; IBA

Identifier: GO:0042720
Synonyms: mitochondrion inner membrane peptidase complex
Parent terms: is a inner mitochondrial membrane protein complex; is a serine-type endopeptidase complex
